Organism: Saccharomyces cerevisiae S288C
Source: Gene Ontology annotations
Aspect: biological process
Evidence codes: IEA electronic annotation; IMP mutant phenotype

Genes annotated directly (2):
- PHB1 (prohibitin subunit PHB1): involved in, IMP PMID:10207067; IEA
- PHB2 (prohibitin subunit PHB2): involved in, IMP PMID:10207067; IEA

GO term: negative regulation of proteolysis
Any process that stops, prevents, or reduces the frequency, rate or extent of the hydrolysis of a peptide bond or bonds within a protein.
Identifier: GO:0045861
Synonyms: down regulation of proteolysis; down-regulation of proteolysis; downregulation of proteolysis; negative regulation of peptidolysis
Parent terms: is a regulation of proteolysis; is a negative regulation of protein metabolic process
Regulates: negatively regulates proteolysis
